Disease: laurin-Sandrow syndrome
Species: Homo sapiens
Database: GenCC gene-disease validity submissions
Identifier: MONDO:0007615

Genes (1):
- LMBR1 (limb development membrane protein 1): supportive (autosomal dominant, Orphanet) PMID:24456159; strong (autosomal dominant, PanelApp Australia)
